Relations of Homo sapiens DPM3 in curated interaction databases, through Pathway Commons

DPM3 interacts with DPM1 (IntAct/BioGRID/HPRD) [PMID 10835346, 10944123, 16280320, 23856421]; DPM2 (IntAct/HPRD) [PMID 10835346, 10944123]; EGLN3 (BioGRID) [PMID 26972000]; FAM177A1 (IntAct/BioGRID) [PMID 32296183]; HSPA8 (BioGRID) [PMID 32687490]; IER3IP1 (IntAct/BioGRID) [PMID 32296183]; LRRK2 (IntAct) [PMID 24725412]; PLEKHA4 (BioGRID) [PMID 31091453]; PRKAG3 (BioGRID) [PMID 31900314]; RPN2 (BioGRID) [PMID 36168628]; SEC22B (IntAct/BioGRID) [PMID 32296183]; TFG (IntAct/BioGRID) [PMID 26496610]; TINF2 (IntAct/BioGRID) [PMID 26496610]; TMEM147 (IntAct/BioGRID) [PMID 32296183]; TMPRSS2 (BioGRID) [PMID 34709727]; UBE2S (BioGRID) [PMID 27593939].
DPM3 is in a complex with DPM1 (IntAct/CORUM) [PMID 10835346, 14681455, 28616799]; DPM2 (IntAct/CORUM) [PMID 10835346, 14681455, 28616799].